chloroplast organization
Arabidopsis thaliana, Gene Ontology annotations

A process that is carried out at the cellular level which results in the assembly, arrangement of constituent parts, or disassembly of the chloroplast.

Identifier: GO:0009658
Synonyms: chloroplast organisation
Parent terms: is a plastid organization
Child terms with annotated genes: chloroplast relocation (30); chloroplast fission (24); chloroplast elongation (2); chloroplast proton-transporting ATP synthase complex assembly (3); plastoglobule organization (2); granum assembly (5); chloroplast disassembly (4)
Aspect: biological process
Evidence codes: IBA biological aspect of ancestor; IEA electronic annotation; IGI genetic interaction; IMP mutant phenotype; ISS sequence or structural similarity; TAS traceable author statement

Genes annotated directly (152):
- ABCB25: acts upstream of or within, IMP PMID:19710232
- ABCI10: acts upstream of or within, IMP PMID:31736987
- ABCI11: acts upstream of or within, IMP PMID:31736987
- AGL23: acts upstream of or within, IMP PMID:18346189
- AGY1: acts upstream of or within, IMP PMID:20194926
- ALB4: acts upstream of or within, IMP PMID:16595657
- APG3: acts upstream of or within, IMP PMID:17450416 | involved in, IBA
- APO1: acts upstream of or within, IMP PMID:15494558
- APO2: involved in, IMP PMID:41560566
- ARASP: acts upstream of or within, IMP PMID:16413549
- ARC6: acts upstream of or within, IMP PMID:12232400
- ASE2: acts upstream of or within, IMP PMID:9550714
- AT1G04770: acts upstream of or within, IMP PMID:22383539
- AT1G44000: acts upstream of or within, IMP PMID:22383539
- AT1G45230: involved in, IMP PMID:15197595; IBA; IEA
- AT1G79600: involved in, IMP PMID:23632854
- AT2G16365: acts upstream of or within, IMP PMID:22383539
- AT2G16800: acts upstream of or within, IGI with AT4G35080 PMID:32306898; IMP PMID:32306898 | involved in, IBA
- AT2G24060 (Translation initiation factor 3 protein): acts upstream of or within, IMP PMID:27535792
- AT2G25870: acts upstream of or within, IMP PMID:25810095
- AT2G26840: acts upstream of or within, IMP PMID:28495749
- AT2G43090: acts upstream of or within, IMP PMID:24608865
- AT3G18420: involved in, IMP PMID:24420572; IBA
- AT3G18680: acts upstream of or within, IMP PMID:19037728
- AT3G23020: involved in, IEA
- AT3G46630: involved in, IBA; IEA
- AT3G53890: acts upstream of or within, IGI with VAR2 PMID:29142022
- AT3G56290: acts upstream of or within, IMP PMID:22383539
- AT3G58830: involved in, IMP PMID:27541283; IMP PMID:27614107
- AT4G28740: acts upstream of or within, IMP PMID:22383539
- AT4G35080: acts upstream of or within, IGI with AT2G16800 PMID:32306898; IMP PMID:32306898 | involved in, IBA
- AT4G37920: acts upstream of or within, IMP PMID:34956248 | involved in, IMP PMID:39089330
- AT5G08050: acts upstream of or within, IMP PMID:22383539
- AT5G09315: involved in, IEA
- AT5G13770: acts upstream of or within, IMP PMID:22383539 | involved in, IBA
- AT5G39980: acts upstream of or within, IMP PMID:29053825
- AT5G40270: acts upstream of or within, IMP PMID:30194261
- AT5G42310: acts upstream of or within, IMP PMID:28261232
- AT5G48470: involved in, IMP PMID:24132784; IBA
- AT5G53080: acts upstream of or within, IMP PMID:29140512
- AT5G55580: acts upstream of or within, IMP PMID:25393651
- AT5G61670: acts upstream of or within, IGI with TCP14 PMID:31604812; IMP PMID:31604812
- ATAB2: acts upstream of or within, IMP PMID:17139246 | involved in, IBA
- BPG2: involved in, IMP PMID:19919572
- CDF1: involved in, IMP PMID:24151298; IBA | acts upstream of or within, IMP PMID:22383539
- CDT1A: acts upstream of or within, IMP PMID:15928083
- CDT1B: acts upstream of or within, IMP PMID:15928083
- CEST: acts upstream of or within, IMP PMID:20876334 | involved in, IBA
- CGA1 (cytokinin-responsive gata factor 1): involved in, IMP PMID:22811435
- CLP2 (CLP protease proteolytic subunit 2): acts upstream of or within, IMP PMID:16766689
- CLPB3 (casein lytic proteinase B3): acts upstream of or within, IMP PMID:16995899
- CLPC1 (CLPC homologue 1): acts upstream of or within, IMP PMID:15659100
- CLPP4: acts upstream of or within, IMP PMID:17241447
- CLPP6: acts upstream of or within, IMP PMID:16980539
- CLPR1: involved in, IMP PMID:21187014
- COL2: acts upstream of or within, IMP PMID:22383539
- CPN60A (chaperonin-60alpha): acts upstream of or within, IMP PMID:11402200; IMP PMID:16668963
- CRB: acts upstream of or within, IMP PMID:17617174
- CRD1: acts upstream of or within, IMP PMID:23555952
- CSP41A: involved in, ISS
- DAL1: acts upstream of or within, IGI with TOC33 PMID:23118188
- DEG2: acts upstream of or within, IMP PMID:21668884
- DG1: acts upstream of or within, IMP PMID:18400937 | involved in, IEA; IBA
- DJ1C: acts upstream of or within, IMP PMID:21886817
- ECB2: acts upstream of or within, IMP PMID:19500301
- EGY1: acts upstream of or within, IMP PMID:18097640
- emb1138: involved in, IMP PMID:22576849
- emb1211: acts upstream of or within, IMP PMID:20738804
- emb1273: acts upstream of or within, IMP PMID:27160321
- EMB1303: acts upstream of or within, IMP PMID:19581937 | involved in, IBA
- emb1688: acts upstream of or within, IMP PMID:30044525
- EMB2279: acts upstream of or within, IMP PMID:29686056 | involved in, IEA; IBA
- emb2458: acts upstream of or within, IMP PMID:30137570
- EMB269: acts upstream of or within, IMP PMID:22380942 | involved in, IEA
- EMB2730: acts upstream of or within, IMP PMID:15891117
- emb2746: acts upstream of or within, IMP PMID:25871650
- EMB3103: acts upstream of or within, IMP PMID:28158776
- EMB3123: acts upstream of or within, IMP PMID:22495966 | involved in, IEA
- EMB93: involved in, IMP PMID:19563435; IBA
- ERS: acts upstream of or within, TAS PMID:16107332
- FIB4: acts upstream of or within, IMP PMID:20813909 | involved in, IBA
- FLN1: acts upstream of or within, IMP PMID:22770232 | involved in, IBA; IEA
- FLN2: acts upstream of or within, IMP PMID:22770232 | involved in, IMP PMID:24019900; IBA; IEA
- FtsHi1: acts upstream of or within, IMP PMID:16668963; IMP PMID:22900897 | involved in, IMP PMID:16668963
- FTSZ1-1: involved in, IMP PMID:17725544
- FTSZ2-2: acts upstream of or within, IMP PMID:21439281
- GLK2: acts upstream of or within, IMP PMID:18643989
- GNC: involved in, IMP PMID:22811435
- GPRI1: acts upstream of or within, IMP PMID:18643989
- HAI1: acts upstream of or within, IMP PMID:22383539
- HSP21: involved in, IMP PMID:23922206; IBA
- HSP93-III: acts upstream of or within, ISS PMID:15659100
- KEA1: acts upstream of or within, IGI with KEA2 PMID:27443603 | involved in, IEA
- KEA2: acts upstream of or within, IGI with KEA1 PMID:27443603 | involved in, IEA
- KEA3: acts upstream of or within, IGI with KEA1, KEA2 PMID:24794527
- LCD1 (reticulata-like protein, putative (DUF3411)): acts upstream of or within, IMP PMID:9550714
- LrgB: acts upstream of or within, IMP PMID:21916894
- LSU2 (response to low sulfur 2): acts upstream of or within, IMP PMID:22383539
- LZF1: acts upstream of or within, IMP PMID:18182030
- MAPKKK14: acts upstream of or within, IMP PMID:22383539
- MDA1: acts upstream of or within, IMP PMID:22905186
- MDH (malate dehydrogenase): acts upstream of or within, IMP PMID:29934433
- MIZ1 (MIZU-KUSSEI-like protein (Protein of unknown function, DUF617)): acts upstream of or within, IMP PMID:22383539
- MRL7: acts upstream of or within, IMP PMID:21515910 | involved in, IMP PMID:33824329; IEA; IBA
- MRL7-L: acts upstream of or within, IMP PMID:21515910 | involved in, IEA; IBA
- MURE: acts upstream of or within, IMP PMID:18036201 | involved in, IBA
- NFU2: acts upstream of or within, IMP PMID:15031412
- OEP80: acts upstream of or within, IMP PMID:21757633 | involved in, IBA
- PAC: acts upstream of or within, IMP PMID:7919990 | involved in, IEA; IBA
- PARC6: involved in, IMP PMID:28984364
- pde191: acts upstream of or within, IMP PMID:26152711
- PGP1: involved in, IMP PMID:12609031
- PHR2: acts upstream of or within, IMP PMID:41410382
- PHS1: acts upstream of or within, IMP PMID:20580123
- PrfB3: acts upstream of or within, IMP PMID:21771930
- PSY1: acts upstream of or within, IMP PMID:22383539
- PTAC14: involved in, IMP PMID:22010110; IBA
- PTAC5: involved in, IMP PMID:23922206; IBA
- PTAC6: acts upstream of or within, IMP PMID:33001465
- PTAC7: involved in, IMP PMID:23082802
- QQT1: acts upstream of or within, IMP PMID:28475733
- RABE1b: acts upstream of or within, IGI with VAR2 PMID:30915096
- RAP2.6: acts upstream of or within, IMP PMID:22383539
- RNEE/G: acts upstream of or within, IMP PMID:18515828
- RPL21C: acts upstream of or within, IMP PMID:22105802
- RRF (ribosome recycling factor, chloroplast precursor): acts upstream of or within, IMP PMID:20521084
- RSY3: acts upstream of or within, IMP PMID:12068112
- RUP2: acts upstream of or within, IMP PMID:22383539
- SAMC1: acts upstream of or within, IMP PMID:17098813
- SCO1: acts upstream of or within, IMP PMID:16525888
- SCO2: acts upstream of or within, IMP PMID:17921316 | involved in, IBA
- SCO3: acts upstream of or within, IMP PMID:20978221
- SCY2: acts upstream of or within, IMP PMID:28213560 | involved in, IBA
- SIG2 (RNApolymerase sigma subunit 2): involved in, IMP PMID:11094163
- SIGE: acts upstream of or within, IMP PMID:22383539
- SKL1: acts upstream of or within, IMP PMID:19057671
- SMZ: acts upstream of or within, IMP PMID:22383539
- SPA1: acts upstream of or within, IMP PMID:22383539
- SRS: acts upstream of or within, TAS PMID:16107332
- STY17: acts upstream of or within, IGI with STY8, STY46 PMID:21799034
- STY46: acts upstream of or within, IGI with STY8 PMID:21799034
- STY8: acts upstream of or within, IGI with STY46 PMID:21799034
- SVR7 (pentatricopeptide (PPR) repeat-containing protein): acts upstream of or within, IMP PMID:20935174 | involved in, IEA
- SYP41: involved in, IMP PMID:11739776; IEA
- SYP42: involved in, IMP PMID:11739776; IEA
- SYP43: involved in, IMP PMID:11739776; IEA
- TIC110: acts upstream of or within, IMP PMID:15659100
- TIC40: acts upstream of or within, IMP PMID:15659100 | involved in, IBA
- TIM: acts upstream of or within, IMP PMID:20097871
- TOC75-III: acts upstream of or within, IMP PMID:21757633; ISS PMID:10998188 | involved in, IBA
- VAR2: acts upstream of or within, IGI with AT5G27700 PMID:29142022
- VAR3: acts upstream of or within, IMP PMID:15340011

Genes annotated directly: involved in, IBA (31):
AT1G21150, AT1G56380, AT1G61960, AT1G61970, AT1G61980, AT1G61990, AT1G62010, AT1G62085, AT1G62490, AT1G74120, AT1G79220, AT2G20920, AT2G34620, AT3G18870, AT3G44160, AT3G46950, AT3G48620, AT4G19650, AT5G06810, AT5G06811, AT5G07900, AT5G23930, AT5G45113, AT5G62440, AT5G64950,
CJD1, EMB3114, PTAC15, SHOT1, TOC75-I, TOC75-IV

Further genes annotated to more specific terms (56):
- ACDO1 (Protein kinase superfamily protein)
- ADT2 (arogenate dehydratase 2)
- ARC3 (GTP binding protein)
- ARC5 (P-loop containing nucleoside triphosphate hydrolases superfamily protein)
- AT1G12150 (weak chloroplast movement under blue light protein (DUF827))
- AT1G28530 (deneddylase)
- AT1G45545 (WEAK CHLOROPLAST MOVEMENT UNDER BLUE LIGHT-like protein (DUF827))
- AT1G58070 (WEB family protein)
- AT1G64500 (Glutaredoxin family protein)
- AT2G25625 (histone deacetylase-like protein)
- AT2G31040 (ATP synthase protein I-like protein)
- AT2G38370 (weak chloroplast movement under blue light protein (DUF827))
- AT2G40480 (WEB family protein (DUF827))
- AT3G13190 (WEB family protein (DUF827))
- AT3G29185 (glutamate NMDA receptor subunit epsilon-1, putative (DUF3598))
- AT3G49970 (Phototropic-responsive NPH3 family protein)
- AT3G51720 (WEB family protein (DUF827))
- AT3G56270 (WEB family protein (DUF827))
- AT4G01150 (CURVATURE THYLAKOID 1A-like protein)
- AT4G17210 (weak chloroplast movement under blue light protein (DUF827))
- AT4G33390 (WEAK CHLOROPLAST MOVEMENT UNDER BLUE LIGHT-like protein (DUF827))
- AT4G34090 (cyclin delta-3)
- AT5G20610 (EEIG1/EHBP1 protein amino-terminal domain protein)
- AT5G42880 (WEAK CHLOROPLAST MOVEMENT UNDER BLUE LIGHT-like protein (DUF827))
- AT5G55860 (weak chloroplast movement under blue light protein (DUF827))
- AT5G67385 (Phototropic-responsive NPH3 family protein)
- CHUP1 (Hydroxyproline-rich glycoprotein family protein)
- CRL (crumpled leaf)
- FKF1 (flavin-binding, kelch repeat, f box 1)
- FTSZ2-1 (Tubulin/FtsZ family protein)
- GDC1 (Ankyrin repeat family protein)
- JAC1 (J-domain protein required for chloroplast accumulation response 1)
- KAC1 (kinesin like protein for actin based chloroplast movement 1)
- KAC2 (kinesin like protein for actin based chloroplast movement 2)
- KASI (3-ketoacyl-acyl carrier protein synthase I)
- MCD1 (multiple chloroplast division site 1)
- MIND (septum site-determining protein (MIND))
- MINE1 (homologue of bacterial MinE 1)
- MSL2 (MSCS-like 2)
- MSL3 (MSCS-like 3)
- PDV1 (plastid division1)
- PDV2 (plastid division2)
- PHOT1 (phototropin 1)
- PHOT2 (phototropin 2)
- PMI1 (plastid movement impaired1)
- PMI15 (pseudo)
- PMI2 (PLASTID MOVEMENT IMPAIRED protein (DUF827))
- PP2A-2 (protein phosphatase 2A-2)
- PSI-P (photosystem I P subunit)
- PUB4 (RING/U-box superfamily protein with ARM repeat domain-containing protein)
- RPT2 (Phototropic-responsive NPH3 family protein)
- SULA (NAD(P)-binding Rossmann-fold superfamily protein)
- WEB1 (WEAK CHLOROPLAST MOVEMENT UNDER BLUE LIGHT-like protein (DUF827))
- YLMG1-1 (YGGT family protein)
- YLMG1-2 (YGGT family protein)
- YLMG2 (YGGT family protein)
